# Endodermal stem cell, Peribiliary gland, Ampullary Cancer

Organism: Mus musculus
Source: CellMarker 2.0
Tissue: Peribiliary gland
Condition: Ampullary Cancer

Marker genes (1):
- Sox9 (SRY (sex determining region Y)-box 9): experiment (PMID 33465373)

Papers: Axin2 + PeriBiliary cell Glands in the Periampullary Region Generate Biliary cell Epithelial Stem Cells That Give Rise to Ampullary Carcinoma. Gastroenterology 2021 (PMID 33465373)
